Organism: Homo sapiens
Source: Enrichr library BioPlanet 2019
Set type: genes taking part in a curated pathway
Resource: https://tripod.nih.gov/bioplanet/

Genes (24):
- IRAK1 (interleukin 1 receptor associated kinase 1)
- MYD88 (MYD88 innate immune signal transduction adaptor)
- TAB1 (TGF-beta activated kinase 1 (MAP3K7) binding protein 1)
- TRADD (TNFRSF1A associated via death domain)
- CHUK (component of inhibitor of nuclear factor kappa B kinase complex)
- TNFRSF1A (TNF receptor superfamily member 1A)
- IL1R1 (interleukin 1 receptor type 1)
- MAP4K4 (mitogen-activated protein kinase kinase kinase kinase 4)
- RIPK1 (receptor interacting serine/threonine kinase 1)
- FADD (Fas associated via death domain)
- TNFRSF1B (TNF receptor superfamily member 1B)
- NFKB1 (nuclear factor kappa B subunit 1)
- TNF (tumor necrosis factor)
- IKBKB (inhibitor of nuclear factor kappa B kinase subunit beta)
- RELA (RELA proto-oncogene, NF-kB subunit)
- IKBKG (inhibitor of nuclear factor kappa B kinase regulatory subunit gamma)
- MAP3K14 (mitogen-activated protein kinase kinase kinase 14)
- TNFAIP3 (TNF alpha induced protein 3)
- MAP3K7 (mitogen-activated protein kinase kinase kinase 7)
- IL1A (interleukin 1 alpha)
- MAP3K1 (mitogen-activated protein kinase kinase kinase 1)
- TRAF6 (TNF receptor associated factor 6)
- NFKBIA (NFKB inhibitor alpha)
- TLR4 (toll like receptor 4)

Gene set: NF-kappaB signaling pathway
